# left ventricular hypertrophy

Organism: Homo sapiens
Source: Harmonizome dataset GWASdb SNP-Phenotype Associations
Set type: phenotype
Association: gene-phenotype associations by manual GWAS curation
Measurement: genetic association by data aggregation from genome-wide association and other genetic association studies

Genes (58):
- RYR1 (ryanodine receptor 1)
- LMNTD2 (lamin tail domain containing 2)
- DYNC2H1 (dynein cytoplasmic 2 heavy chain 1)
- WWOX (WW domain containing oxidoreductase)
- CNKSR3 (CNKSR family member 3)
- LDLRAD3 (low density lipoprotein receptor class A domain containing 3)
- EXT1 (exostosin glycosyltransferase 1)
- PAIP2B (poly(A) binding protein interacting protein 2B)
- ZNF204P (zinc finger protein 204, pseudogene)
- RBMS3 (RNA binding motif single stranded interacting protein 3)
- FBXL18 (F-box and leucine rich repeat protein 18)
- DYSF (dysferlin)
- SCN11A (sodium voltage-gated channel alpha subunit 11)
- MARCHF1 (membrane associated ring-CH-type finger 1)
- AKAP6 (A-kinase anchoring protein 6)
- TDP2 (tyrosyl-DNA phosphodiesterase 2)
- DNAJC7 (DnaJ heat shock protein family (Hsp40) member C7)
- SHISA9 (shisa family member 9)
- ARMC2 (armadillo repeat containing 2)
- NCAM2 (neural cell adhesion molecule 2)
- APCDD1L (APC down-regulated 1 like)
- CTNNA3 (catenin alpha 3)
- NRP1 (neuropilin 1)
- KCNB2 (potassium voltage-gated channel subfamily B member 2)
- CALCR (calcitonin receptor)
- SCARA3 (scavenger receptor class A member 3)
- SOX5 (SRY-box transcription factor 5)
- DPYD (dihydropyrimidine dehydrogenase)
- EPB41L4A (erythrocyte membrane protein band 4.1 like 4A)
- SLC35F3 (solute carrier family 35 member F3)
- MCTP2 (multiple C2 and transmembrane domain containing 2)
- SEZ6L (seizure related 6 homolog like)
- LOC145845 (uncharacterized LOC145845)
- BMERB1 (bMERB domain containing 1)
- NELL1 (neural EGFL like 1)
- ROBO2 (roundabout guidance receptor 2)
- PPP6R1 (protein phosphatase 6 regulatory subunit 1)
- XDH (xanthine dehydrogenase)
- CHN2 (chimerin 2)
- PPARD (peroxisome proliferator activated receptor delta)
- ERBB4 (erb-b2 receptor tyrosine kinase 4)
- PLCG2 (phospholipase C gamma 2)
- CDHR5 (cadherin related family member 5)
- MPZL1 (myelin protein zero like 1)
- LINC02873 (long independently transcribed non-coding RNA 2873)
- SPATA17 (spermatogenesis associated 17)
- LHFPL3 (LHFPL tetraspan subfamily member 3)
- RASSF8 (Ras association domain family member 8)
- CDH18 (cadherin 18)
- TMEM258 (transmembrane protein 258)
- GLRX3 (glutaredoxin 3)
- PSORS1C3 (psoriasis susceptibility 1 candidate 3)
- DCDC2 (doublecortin domain containing 2)
- COL25A1 (collagen type XXV alpha 1 chain)
- KCNIP4 (potassium voltage-gated channel interacting protein 4)
- FHIT (fragile histidine triad diadenosine triphosphatase)
- LIN7A (lin-7 cell polarity scaffold A)
- FADS2 (fatty acid desaturase 2)

Link: http://jjwanglab.org/gwasdb/gwasdb2/gwasdb2/go_trait/HP:0001712
